# FOXD2 (forkhead box D2)

Organism: Homo sapiens
Source: ChEA3 tissue library, fibroblast
Content: genes co-expressed with the factor in samples of this tissue

Co-expressed genes (300):
RP11-324H7.1, RGS16, RP11-179A10.2, RP11-484L7.1, OSBPL6, PNRC2P1, CASKIN1, COX7B, USP8, POLR2J, RPEL1, SLC60A2P1, POLR2L, RP11-734E19.1, LSM3, COXFA4, UQCR10, NABP1, MRPL57, RP3-445O10.1, GMFB, MRPS21, UPF3AP2, RP11-130L8.3, AP000568.2,
PFDN4, NCALD, TMA7, EIF5AL1, COX5B, CRIPT, UQCC3, RHEB, SERF1A, POMP, ARL3, SERF2, SDHAF2, YIPF4, MRPS14, DNAJC15, POLE4, SUMO2, MAMDC4, DNAJC19, CETN2, DUT, NDUFB6, RPLP0P2, NUPR1,
SNRPB2, ADIRF, RBX1, BLOC1S1, C5orf63, SNX22, RPA3, CISD2, C1D, PPP2R5D, KGD4, GADD45GIP1, BUB3, ADI1, RP11-290O12.1, STMP1, HYPK, SOD1, CPB1, MCMDC2, MGMT, CCN6, LCMT2, JSRP1, APOOL,
RP1-153P14.3, UQCRFS1, TXN, GTF2H5, SLITRK2, VCF2, RSPH9, SNRPD3, MRPL17, RCN2, SEM1, COX20, TUSC2, IER3IP1, MEA1, SLA2, FTH1, GPR83, RHCE, P2RY11, HEPACAM, SNRPF, FKBP3, DERL2, NUDCD2,
LIN52, ELOC, MRPL14, NTNG1, C1QTNF2, AGBL5, SENP5, ZFAND6P1, MRPL19, SELENOK, HPCA, ITGAX, MESP1, ACOT13, TUSC1, KCP, SCYL3, TAF12, ALG14, NENF, MPLKIP, PIN4, SNRPD1, RPL10AP6, TPM4P1,
RAB4A, DDA1, ZNF414, FDX1, RPL36AL, FAM162A, C14orf39, CNNM2, ACYP2, NMT1, ANAPC16, RBM8A, BAP1, AC027612.6, ATP5MC3, FSCN3, RP1-66C13.4, CISD1, RNF24, PCBD2, NACA4P, CFL1, PSMB2, PHB1, PSMD8,
DGKG, CTC-479C5.12, PRICKLE4, COA8, ARHGEF10, MMACHC, C12orf75, SRA1, AIMP1, RP11-354K4.1, BRK1, TOMM22, ZNF688, RPSAP48, BPNT1, IFT57, UBE2L3, PTPMT1, UQCR11, RNF168, NOL7, DDTL, RPL12P13, COX17, REEP5,
DIMT1, RAMAC, SMIM10L1, ERG28, CFD, CSTB, LYPD4, RP5-928E24.4, LYRM4, MSRB2, RP11-844P9.2, TBC1D7, UBE2S, C22orf39, MRPS23, TCEA1P2, SMDT1, CTD-2062F14.2, CSTA, TIMM44, MKKS, DNAJC30, TMEM223, RP11-722G7.1, NDUFA6,
PTRH1, MIF4GD, RP11-96L14.7, ERVK3-1, BMPR1B, METTL9, XTBD1, MRPL50, RPP25, SMIM7, NTMT1, POLR2K, VAPA, ARL2-SNX15, TRAPPC3, RNF122, SVIP, EMC3, UFM1, SKIDA1, HS3ST1, CHCHD1, GTF2E2, MESD, C17orf67,
DPH3, TFAMP1, TKFC, PSMG4, EMCN, SON, RP11-196I18.3, NDN, CRB1, NOVA2, SAP18, GCSH, SLC25A53, ARL5A, CCDC170, ARLN, GGACT, EIF2B2, HDDC3, NDUFS6, CEP43, BID, SLC17A8, MRPL13, KCNJ3,
NSL1, UQCC5, NOVA1, GPR37L1, SAMD3, RP11-628J14.1, FGF12, PPIC, RSU1, C15orf61, DHRSX, CWC15, TIMM9, EIF1P7, CICP27, DMAC1, CABP7, RABIF, PIP4P2, TBCAP3, UBE2N, MYCBP, PTPRN2, NQO1, LSM6,
AC002429.5, FAM110D, MED28, RAB8A, RPS27L, SDHAF4, FBXO48, TRIM7, WNT10A, SLC25A48, RP11-345J4.5, DAW1, ASGR1, ADK, ADAMTS18, RP11-329N22.2, ELOB, C1orf52, HNRNPA1P54, MSX1, PABPC3, PAX6, RP11-638L3.4, CTU1, ATP8A2
